Organism: Caenorhabditis elegans
Source: UniBind robust binding sites (part 1 of 2)
Method: ChIP-seq peaks with a well-placed motif match, within 500 bases of a transcription start site

Genes with a site, most supported first (5212):
W04C9.2, W04C9.6, Y95B8A.6, pde-6, shc-1, vps-4, F47G6.t1, F47G6.6, Y71G12B.37, ubc-3, lsm-6, egl-30, cdk-7, did-2, zip-4, sls-2.4, R12E2.18, scpl-3, linc-91, M04F3.4, imb-1, mfsd-13.1, C06A5.3, hrpk-1, snt-4,
mdt-18, uri-1, pqn-21, C37A2.t1, VF15C11L.1, VF15C11L.2, T28F4.4, dap-1, C26C6.13, wdr-23, T28B8.1, T02E1.2, rad-54.L, snx-3, rsbp-1, F16A11.13, pabp-2, vps-72, lin-53, nra-2, hsr-9, rps-19, K10C3.9, K10C3.10, eif-3.C,
aha-1, C25A1.15, ubc-25, pash-1, eif-3.E, F58D5.t1, dpsm-1, atp-1, mcrs-1, 21ur-12279, vps-25, Y18D10A.4, rpr-1, fbxc-19, Y25C1A.8, F53C3.6, sco-1, citk-2, agt-2, pkc-3, F09E5.22, sls-2.2, C17C3.23, sls-2.1, C04A2.t1,
C04A2.11, ceh-38, malt-1, fust-1, T01H3.6, F07H5.5, chmp-7, T24B8.12, T24B8.3, 21ur-14806, T24B8.22, jun-1, T24H10.11, aqp-2, C01G6.13, atad-3, cap-2, gmps-1, nuo-1, rpl-36A, C09H10.11, C09H10.13, T06D8.11, T06D8.13, T06D8.17,
npp-3, top-2, tag-281, col-85, T21B4.t1, T21B4.18, T21B4.19, Y38E10A.22, Y38E10A.t1, Y38E10A.31, hpr-17, F32A11.1, lec-1, F08G2.10, cup-14, ndub-8, citk-1, rpl-37.1, gei-4, lec-6, T19C3.11, zip-2, K02F3.15, mir-229, H14E04.2,
rbc-2, ndua-8, Y54F10AM.15, cox-6B, Y71H2AM.20, C34C12.8, tif-1A, C36E8.11, xbp-1, rps-3A, F56F3.10, F56F3.11, T23F11.7, T23F11.10, acy-1, F17C8.10, rpsa-1, rbg-3, B0393.12, F26F4.14, pcf-11, linc-2, K10D2.5, atp-2, C34E10.10,
C34E10.12, rpl-23, hmg-1.2, F47D12.9, rps-13, nfx-1, C16A3.15, T07E3.4, rpl-35, rpl-21, C14B9.10, rpn-3, hsp-110, C30C11.14, B0303.7, pdhk-2, F54F2.13, mir-90, K01F9.7, famh-136, ZK637.14, pir-2, clu-1, prp-40, unc-16,
ZK1098.13, hlh-11, alx-1, K03H1.18, K03H1.19, hat-1, ecps-1, rib-2, tbb-1, tasp-1, fbxb-85, hex-3, Y48A6B.3, fipr-17, C18D11.3, snr-6, epc-1, Y111B2A.34, cox-5A, ubq-2, frg-1, set-16, drr-2, T07A9.12, 21ur-12468,
rpl-15, Y77E11A.7, Y41D4A.4, Y41D4A.6, cpsf-1, Y94H6A.3, W08E12.7, hlh-30, htz-1, wapl-1, sar-1, F29B9.11, W03F8.4, Y4C6B.t1, 21ur-5279, Y4C6B.98, 21ur-10289, B0350.67, B0350.80, B0350.84, sqd-1, C17H12.32, C17H12.35, vha-8, C17H12.2,
ruvb-2, cogc-2, C33H5.13, T26A8.6, tag-77, snrp-3, C46C2.11, C46C2.12, 21ur-8796, C02F4.11, M7.15, cpt-2, F40F11.3, F40F11.6, gex-3, rpl-18, rpl-29, lin-66, nspg-9, dld-1, LLC1.120, 21ur-10291, 21ur-5629, 21ur-15504, 21ur-6987,
Y57G11C.1146, ntl-11, Y105C5A.1268, Y105C5A.1272, eelo-2, F48G7.4, srh-2, T10B5.3, knl-3, arrd-21, nhr-57, F25B4.4, hmgs-1, F44E7.9, cpi-2, W06H8.15, T10H9.10, rpl-39, fau-1, C26F1.13, C26F1.14, C37C3.9, anr-36, C37C3.16, C37C3.18,
C16D9.10, C16D9.13, C08D8.3, C08D8.6, vps-60, spas-1, tos-1, K06A4.t1, K06A4.13, his-37, drap-1, F40F9.14, F40F9.15, C51E3.11, C51E3.12, F22E12.9, F22E12.10, F22E12.12, sec-61.G, act-2, T04C12.18, T04C12.23, T04C12.24, T04C12.28, T03F7.8,
T03F7.14, ccch-1, F38B7.15, F38B7.16, F38B7.3, F38B7.17, T27F2.5, T27F2.6, snr-4, C52E4.8, C52E4.14, tomm-20, W04D2.4, rbm-25, scyl-1, C34B4.2, B0365.10, frm-10, slrp-1, AH10.8, unc-112, fib-1, mut-15, unc-76, T23F1.t1,
T23F1.t2, T23F1.8, T23F1.9, nhr-50, efl-1, Y17D7C.3, Y39B6A.43, Y43F8B.2, linc-81, sbt-1, sor-3, C04E7.t1, C04E7.7, hrg-11.4, R04A9.t1, egl-17, F38G1.t2, F28C10.3, vha-15, F52H2.13, F52H2.t2, F52H2.10, kin-29, mai-1, C18B2.4,
F35A5.8, C16B8.t2, C16B8.t3, C16B8.8, ZK470.2, W01H2.11, dpy-23, R160.8, asb-2, dnj-14, glit-1, DL2.1, DL2.2, act-4, C25F6.11, C25F6.26, klp-13, hsp-3, T13C5.6, C14F11.14, pdi-6, epg-7, ZK154.6, eef-1A.2, R03G5.8,
C54D2.14, K02A6.3, R04E5.9, ZK899.t1, ZK899.9, ZK899.10, ZC506.1, unc-115, syd-2, F59F5.9, hst-2, C34E11.9, C34E11.20, ucr-2.1, nmat-1, F57G12.6, F57G12.12, F17E5.2, C53C7.t1, C53C7.t2, mir-54, F09A5.11, R04D3.t2, sir-2.2, C04A11.t1,
C33G3.t2, C33G3.12, F20D1.3, Y15E3A.8, Y15E3A.13, dyn-1, nipi-3, F09C8.4, T01C8.9, aak-2, T20F7.1, C30E1.9, nhr-1, Y48G1C.8, imb-3, taf-4, aps-3, rpl-17, Y48G8AL.17, Y48G8AL.18, F37F2.2, F37F2.4, C53H9.4, tub-2, Y71G12A.5,
rpl-27A, Y37E3.21, Y37E3.27, cogc-3, Y71F9AM.7, Y54E10A.10, nol-58, gclm-1, akir-1, T03A1.5, rpl-24, rps-10, D1007.20, 21ur-11631, D1007.22, F21F3.6, tent-5, atp-3, F27C1.2, F27C1.16, F27C1.17, T19B4.8, T19B4.9, simr-1, unc-94,
ari-1.1, ZK484.9, ZK484.10, T27A3.9, T27A3.12, cebp-2, K04F10.7, ipgm-1, D2092.13, rplp-2.1, K02F2.11, ubql-1, mstr-1, nars-1, nduf-6, unc-14, pfd-6, T28F4.7, T28F4.8, dcp-66, mir-8209, cyc-1, T02E1.9, rpl-23A.2, T19A6.1,
lin-28, pas-4, rpb-3, C36B1.16, F55H12.7, linc-84, sls-2.7, W06D4.3, F30A10.9, usp-48, K10C3.13, epg-8, ncs-2, Y106G6E.7, daf-16, H36N01.1, H36N01.4, wbp-4, F56G4.6, tba-2, sls-2.9, M01E5.t1, M01E5.8, Y87G2A.1, Y87G2A.18,
mir-1824, Y87G2A.16, scpr-1, gpap-1, hmg-6, F47G4.9, uev-1, kin-1, enee-1, F47F6.13, F47F6.15, clec-126, W09G10.t2, W09G10.t3, col-72, rpn-5, scc-1, R05F9.14, ndx-6, spig-18, C17G10.14, ran-5, R12C12.6, R12C12.13, icd-1,
C56C10.14, C56C10.15, tbc-6, rpl-35A, farl-11, pde-4, C08B11.11, C08B11.13, K02C4.2, K02C4.8, chst-1, C41C4.9, C41C4.11, C41C4.15, iff-2, nos-3, Y53C12B.1, T10B9.11, T10B9.12, cyp-13A2, daf-19, myrf-1, F59B10.7, npp-19, F33A8.11,
pigm-1, B0491.6, rsp-1, rsp-2, dnj-13, F54D5.18, F54D5.22, F13D12.11, F44E5.14, F44E5.4, F44E5.5, W03C9.t1, W03C9.11, Y17G7B.25, rpb-11, bop-1, smg-8, C38C6.t1, C38C6.9, Y53F4B.9, Y53F4B.11, Y46E12BL.2, Y46E12BL.9, attf-3, tag-267,
tag-266, mtg-1, apb-1, C46F11.7, C46F11.8, R13G10.5, brc-1, ifet-1, srpr-2.2, R144.16, prmt-5, C05D2.12, C05D2.13, abcf-3, F42A10.5, 21ur-14724, akap-1, eef-1A.1, rfc-4, mir-5549, yju-2, R13A5.7, fahd-1, ZK688.5, prp-8,
F10E9.11, rfp-1, R05D3.8, C04D8.2, C04D8.4, C02D5.2, lin-9, R107.5, C07A9.9, cts-1, cnk-1, mev-1, jmjd-4, epg-6, W09D10.5, W09D6.t1, W09D6.t2, W09D6.10, sup-35, Y48A6C.4, T28D6.11, crh-1, gldi-8, cdk-5, kel-3,
lit-1, nog-1, T07A9.15, mrpl-55, K11H12.8, K11H12.t1, col-103, ech-5, F56B3.11, Y55F3BR.15, Y55F3BR.18, Y55F3BR.19, Y55F3BR.t1, Y55F3BR.16, lem-4, nhr-41, Y104H12A.t1, npp-20, Y38F2AR.14, ubxn-2, eel-1, zip-11, madf-9, W02C12.4, K08F11.6,
cyc-2.1, rpl-18A, Y17G9B.5, 21ur-7559, mir-228, 21ur-9498, T12E12.44, 21ur-6602, 21ur-13885, 21ur-10524, lntl-1, 21ur-4276, dnj-11, F38A5.2, 21ur-14312, 21ur-8870, C05B10.15, C05B10.19, C05B10.21, tin-9.1, rps-4, srlf-7, C42D4.17, R05G6.5, vdac-1,
F32E10.10, nol-10, cec-5, imp-3, rsp-6, cdgs-1, arp-11, mcm-3AP, F20D12.10, sax-7, pmk-2, nhr-66, H09I01.2, H09I01.4, pdtf-1, T26A8.4, lin-49, col-3, col-117, F38E11.10, F38E11.24, 21ur-15257, egl-21, C02F4.9, C02F4.10,
allo-1, ZK593.13, ZK593.14, lgg-2, mir-53, rps-5, enpl-1, imp-2, sec-24.1, F12F6.13, F12F6.14, rps-11, ZK792.10, par-5, M117.3, M117.11, M117.12, ZK829.13, mbk-2, Y62E10A.13, Y37A1B.330, Y37A1B.336, 21ur-14646, 21ur-2599, 21ur-14718,
21ur-10250, 21ur-9510, 21ur-11836, 21ur-6681, linc-60, 21ur-8889, 21ur-10547, 21ur-1867, 21ur-8767, 21ur-12855, 21ur-13200, 21ur-7757, 21ur-8609, gtsf-1, snr-1, snx-13, B0348.10, cul-3, fbxb-72, icl-1, C05E4.16, sti-1, Y45G12B.2, lhgd-1, mlk-1,
dnj-19, nhr-47, C24G6.10, C24G6.12, crt-1, Y38A10A.8, Y38A10A.10, snb-1, K11C4.6, K11C4.7, C16D9.t4, F07C3.11, rgef-1, nol-56, K07C5.11, lpd-9, erh-1, T28B11.13, T28B11.24, F53H10.4, tmed-10, pafo-1, F28C1.14, F45D3.15, F56H9.2,
rpl-28, mrpl-49, R186.8, ifbp-1, gut-2, eea-1, cav-2, zipt-9, C06B3.7, rpl-38, haf-3, F57A10.2, phf-14, E01B7.2, Y39B6A.t9, Y39B6A.70, Y43F8C.3, F13C5.2, rncs-1, zfp-3, rpl-11.2, AH9.7, linc-78, F52H2.t1, F52H2.11,
F52H2.14, nhr-40, B0410.3, K10B3.5, 21ur-15024, F47B7.12, K03C7.5, K03C7.12, ZK470.11, mans-3, C25F6.10, C25F6.12, C25F6.14, C25F6.15, rgs-6, C41G11.15, F46G11.t1, F46G11.t2, F46G11.11, F46G11.14, 21ur-14279, uggt-1, ZK154.4, C14F5.10, C14F5.11,
F22F1.t4, F22F1.t5, F22F1.t6, F40B5.2, sdha-1, D2021.5, D2021.6, H08J11.t2, H08J11.t3, H08J11.t4, H08J11.3, H08J11.5, H08J11.13, oga-1, T14B1.1, F15G9.t1, F15G9.t2, F15G9.8, F15G9.9, tsp-21, C17G1.9, C17G1.11, nucb-1, F58A3.6, selt-1.1,
mir-239.1, rsd-3, C02B4.t2, C02B4.8, T14G8.5, F02C12.3, F02C12.7, pab-2, K02B9.6, K02B9.9, F16B12.6, K04C1.2, his-24, M163.16, M163.19, F33C8.9, T04C10.8, T04C10.9, C18B12.4, C18B12.9, C18B12.14, ucr-2.2, pkhm-2, F46F2.12, Y15E3A.5,
serp-1.1, F01G12.t1, F01G12.15, F01G12.9, F01G12.13, C06G1.t1, Y74C9A.6, Y65B4A.8, gsa-1, smo-1, spe-48, spgt-1, cpz-1, F32B5.9, snr-7, Y71F9B.6, dnj-28, edc-4, spg-7, larp-5, ric-19, pmlr-1, rpl-13, F55C7.2, suco-1,
R12E2.13, lmd-2, Y119C1A.1, rpl-4, B0041.8, erm-1, F55A12.15, F55A12.16, ubl-5, unc-40, lin-35, vps-51, ZK484.6, rps-17, T23H2.3, K06A5.10, T10E9.2, bag-1, let-607, F08B6.6, T28F4.1, F27D4.4, F27D4.7, D2005.3, D2005.4,
21ur-12756, pck-2, rbg-2, T22C1.12, cids-2, F36A2.7, F29D10.6, F29D10.7, nduf-7, mir-2, F16A11.5, C17E4.15, C17E4.16, C17E4.18, lem-3, rsl-24D1, C16C2.7, C16C2.8, C16C2.9, C16C2.10, cox-5B, K10C3.4, nhr-49, his-67, his-68,
F10G8.12, C25A1.17, wts-1, T20F10.2, ndk-1, cert-1, R13H8.5, C35E7.9, C35E7.t1, Y37F4.7, Y37F4.11, Y37F4.12, phm-2, ubc-12, rbm-3.2, C15C6.3, pri-2, W02D9.2, T26E3.4, W08E3.5, Y40B1A.5, glp-4, cox-4, W09C5.9, ints-4,
dnj-12, mtx-1, mrpl-28, scc-2, ntl-2.1, eas-1, C27D6.14, cdc-14, tiar-1, lelo-4, rab-3, B0034.15, set-4, C32D5.11, F31E8.13, F31E8.17, F31E8.20, egl-27, C04A2.9, sod-1, znf-598, pcrg-1, mrpr-1, nhr-21, F35D2.16,
dbt-1, ltd-1, K02C4.7, sfxn-5, hel-1, suf-1, mak-1, F07H5.3, T24H10.1, dnj-20, wee-1.3, 21ur-12807, aakg-5, ztf-27, cdc-48.1, C06A1.9, gst-5, rpn-9, T06D8.9, metl-1, ngat-1, twk-5, B0334.12, din-1, F07A11.10,
F07A11.15, ldh-1, alh-8, W03C9.5, Y57A10A.37, Y57A10A.38, Y57A10A.39, F18A11.12, tbc-14, F08G2.15, Y39G8B.2, F01D5.12, F01D5.14, W03H9.2, arp-1, Y53F4B.54, gst-27, Y53F4B.48, Y53F4B.58, W02B3.3, snt-2, Y82E9BR.3, Y82E9BR.27, Y82E9BR.30, Y82E9BR.t1,
Y22D7AL.t3, Y22D7AL.t4, Y22D7AL.17, Y71H2AM.6, H06I04.11, H06I04.12, H06I04.13, lec-4, acy-3, T24A11.7, T24A11.8, rpl-3, evl-14, dcn-1, srpr-1.2, C27F2.9, tmem-131, wip-1, txbp-3, F54D8.7, alh-9, cct-6, F01F1.3, F01F1.11, F42A10.t2,
F42A10.11, F42A10.12, rpn-2, C23G10.7, C18F10.7, mdh-2, F20H11.4, rbf-1, sls-2.18, B0280.21, ogt-1, F56C9.10, fum-1, H14A12.8, lpd-7, rpl-9, R13A5.16, ncl-1, aco-2, eef-1B.1, F54H12.9, C06G4.t1, C06G4.7, lin-36, F44B9.11,
F10E9.5, F10E9.7, sor-1, F22B7.t3, mir-80, K01F9.6, pde-2, R08D7.8, spk-1, rheb-1, K11H3.t1, K11H3.t2, K11H3.9, K11H3.11, glam-1, unc-69, ostf-4, sip-1, sly-1, F43D9.8, Y39A1A.21, Y39A1A.22, smap-1, athp-1, T28D6.t1,
Y56A3A.22, zip-1, Y111B2A.32, Y111B2A.33, rsp-3, spin-4, ZK1010.10, npp-18, mmad-1, T12D8.5, Y38C1AA.1, rcat-1, pig-1, Y55F3BR.9, Y55F3BR.17, Y55F3AM.9, rbm-39, atg-3, Y55F3AR.2, cct-8, Y55F3AR.4, C09E9.1, hxk-3, cmk-1, manf-1,
Y67D8C.16, hrpa-1, F35F11.4, chat-1, T08B6.64, 21ur-270, 21ur-11244, 21ur-8766, 21ur-7508, 21ur-4099, 21ur-2427, 21ur-4721, 21ur-7646, 21ur-7216, 21ur-8922, 21ur-5484, 21ur-15064, T19E7.26, T19E7.27, H35B03.2, 21ur-9408, 21ur-15008, rps-25, 21ur-12837, 21ur-12696,
fan-1, Y43B11AR.3, Y43B11AR.7, D2024.14, rps-8, F42C5.14, F42C5.16, mob-3, C06A6.14, czw-1, F20D12.12, C26B2.12, Y42H9AR.4, sph-1, mir-4920, pmk-3, praf-3, linc-126, nrfl-1, ndua-5, C24F3.2, C24F3.7, ced-5, F01D4.5, Y69E1A.15,
fkb-1, F36H1.13, 21ur-13608, H21P03.8, wdr-46, K08E7.t1, K08E7.11, K08E7.12, K08E7.13, Y55D9A.2, lsm-3, 21ur-2469, 21ur-8945, dnbp-1, Y37A1B.331, mir-52, Y37A1B.333, Y37A1B.335, ccar-1, 21ur-3690, 21ur-5342, 21ur-4094, 21ur-3468, 21ur-8862, Y57G11C.3,
mrps-7, coq-3, Y57G11C.22, 21ur-847, 21ur-12495, 21ur-13046, hrpu-1, Y41E3.459, 21ur-794, 21ur-2237, 21ur-10205, 21ur-6721, 21ur-11966, 21ur-7423, 21ur-5, Y51H4A.939, tsr-2, hsp-1, F26D10.23, C39F7.5, C39F7.7, unc-60, F53E2.2, thum-1, arrd-19,
nhr-158, Y45G5AM.9, pqn-51, K11D12.14, vps-37, F44E7.4, F44E7.17, seip-1, R01B10.7, W06H8.12, W06H8.13, W06H8.14, W06H8.17, dmd-7, K08B12.6, K08B12.8, T19F4.5, T19F4.6, ddo-2, F25E5.1, Y97E10C.t1, Y97E10AR.1, ZC513.7, snap-1, srp-7,
C16D9.11, unc-23, ztf-7, F46B6.15, T06E8.6, F32D8.5, F32D8.14, F17C11.21, F17C11.24, T04C12.29, nlp-33, T19C4.24, nhr-68, H12C20.7, F55A11.6, F55A11.11, F55A11.10, F55A11.13, pyc-1, pqn-53, srh-16, srpa-68, F55C5.16, C51F7.3, C51F7.4,
R04F11.2, R04F11.5, F45D3.10, istr-1, ZC443.8, T07F10.3, F15B9.t1, F15B9.14, 21ur-11069, micu-3, aip-1, ddx-17, T08G5.11, T08G5.18, F47B8.3, Y49A3A.3, aipl-1, K08F9.4, cyn-3, pqn-71, srh-269, T03E6.t1, T03E6.13, K02E2.11, Y44A6C.4,
hif-1, fkb-6, F31D4.2, amx-3, mir-73, T24D8.14, T03G6.t1, C09B7.2, T14G11.1, M02F4.11, M02F4.t1, M02F4.t2, M02F4.12, ZK563.t1, ZK563.8, C16B8.t1, vha-12, ZC8.6, C42D8.t1, C42D8.14, apl-1, C31H2.7, C31H2.13, C54H2.10, C54H2.11,
puf-9, W06B11.7, W06B11.9, R03E9.7, R03E9.10, F46H5.3, F46H5.2, C34D10.1, F22F1.6, F41D9.t1, F41D9.t2, F41D9.15, F41D9.t3, dhhc-14, C28G1.2, sec-15, C28G1.t1, C28G1.8, C28G1.9, vav-1, C35B8.6, ZK899.1, F19C6.9, F19C6.11, myrf-2,
bet-2, W02H3.t1, C03A3.2, pek-1, sdc-2, F52D10.7, F52D10.9, T04F8.2, F55G7.t2, F55G7.6, F57G12.1, F57G12.8, F57G12.10, cab-1, C23H4.10, C23H4.11, F42F12.t1, scd-1, K02A4.t1, K02A4.t2, K02A4.4, K02A4.9, ppk-3, F48C11.6, nhr-32,
K09A11.t1, C49F8.10, C49F8.11, C29F7.t2, rte-5, F02D10.t2, F02D10.11, H06A10.t1, H06A10.3, cah-4, K11E4.t5, K11E4.t6, K11E4.9, K11E4.10, alg-1, sym-4, linc-54, eor-2, sucl-1, F42D1.7, F42D1.13, atf-4, T04C10.11, epn-1, mbk-1,
T10B10.11, T10B10.12, T10B10.t1, T10B10.t2, T10B10.13, T10B10.14, F46F2.9, F47C8.3, ergi-3, nhr-48, R11.t1, sdc-1, taf-3, twf-2, F38E9.8, F59C12.t2, F59C12.7, cas-1, mdt-1.2, C36E6.2, nlp-40, atm-1, F56C11.3, ztf-3, W04C9.4,
haf-4, acs-13, psf-3, icd-2, wwp-1, Y65B4BR.10, ptr-21, sago-2, vps-20, Y65B4A.2, Y18H1A.11, zfr-1, F54A5.5, Y34D9A.3, glrx-10, npr-23, Y48G8AL.13, Y48G8AL.19, K12C11.3, K12C11.6, bre-4, Y73E7A.1, Y71G12B.35, Y71G12B.31, pghm-1,
chaf-2, Y71G12B.30, trpp-10, Y20F4.11, Y37E3.26, abt-2, Y39G10AR.11, ugt-31, dot-1.1, zwl-1, Y39G10AR.24, Y39G10AR.26, etfb-1, ubxn-1, tipn-1, F23C8.14, Y23H5B.7, Y23H5B.10, Y23H5B.13, F40E3.5, F40E3.8, F32B5.17, F32B5.6, Y71F9B.9, W03D8.8,
W03D8.2, W10C8.12, rpl-10a, Y71F9AL.9, Y71F9AL.19, Y71F9AL.20, Y71F9AL.8, gst-43, copa-1, Y71F9AM.9, Y71F9AR.7, Y71F9AR.9, nhr-64, linc-167, vbh-1, mrpl-17, Y54E10A.11, cdt-1, Y54E10A.29, cdap-2, Y47G6A.5, T28F2.t1, F21A9.1, inx-12, unc-11,
azin-1, T03F1.6, guk-1, pgk-1, fkb-5, T21E3.2, acd-1, R12E2.8, inx-15, R12E2.17, ppw-1, cdc-6, acin-1, anc-1, ZK973.24, ZK973.23, dhc-1, C41D11.3, eif-3.H, eri-6, eri-7, gcy-28, D1007.15, Y119C1B.10, acbp-1,
ugt-26, ugt-28, C10H11.11, viln-1, M04F3.5, snf-1, mes-3, lfe-2, vha-16, pas-3, use-1, Y110A7A.15, Y110A7A.21, pfkb-1.1, bro-1, dhs-2, nath-10, F55A12.13, 21ur-14736, frm-4, C24A11.13, erp-44.1, zipt-11, tom-1, vha-10,
xrep-4, F55F8.3, zipt-2.4, lron-8, C32F10.4, C32F10.8, C32F10.9, obr-4, dhhc-3, C34G6.9, C34G6.11, C34G6.10, stam-1, rnf-1, ints-1, haf-9, trak-1, F56F4.t2, F56F4.11, anr-5, T09B4.5, T09B4.21, T09B4.t1, T09B4.4, rrn-4.16,
mir-1, T09B4.17, ech-1.2, rbm-5, C48E7.1, C48E7.12, C10G11.12, C10G11.17, K04F10.1, klu-2, R10A10.3, ZC328.3, R10A10.1, spg-20, dad-1, tre-1, F57B10.17, F48A9.4, F48A9.6, F48A9.2, F48A9.5, W02D3.4, dhod-1, unc-37, gpc-2,
mek-5, let-383, linc-53, T10B11.5, T10B11.6, C30F12.2, trhr-1, ctg-1, W01A8.8, prpf-4, ekl-1, gly-19, crml-1, let-522, M05B5.7, M05B5.9, C01H6.4, nhr-23, adsl-1, F21C3.t1, F21C3.7, 21ur-12937, ztf-2, F13G3.13, F13G3.14,
ttx-7, kbrl-1, asic-2, C26C6.12, D2030.2, ndub-7, mce-1, aex-1, F26A3.4, F26A3.7, golg-5, T23G11.7, T23G11.11, T23G11.12, etfa-1, T23G11.1, nsf-1, F55D12.1, F55D12.2, smgl-1, T22C1.1, jph-1, T22C1.15, T22C1.11, T22C1.17,
C54G4.16, C54G4.7, eif-2beta, K04G2.13, K04G2.14, rme-8, T28B8.11, dhs-3, ZK265.11, F52B5.9, F02E9.1, rfgp-1, K02B12.11, T01H8.6, T01H8.7, daf-8, ran-4, idha-1, F43G9.16, slc-25A42, cfim-1, cpn-1, C36B1.6, C36B1.13, tin-13,
DY3.9, DY3.10, DY3.11, DY3.12, F55H12.3, tgs-1, F32H2.13, rbpl-1, C31H5.4, hgo-1, sls-2.6, mef-2, ZK858.6, ent-6, F14B4.t1, F14B4.t2, F14B4.4, rpoa-2, hsp-70, cbl-1, C12C8.t2, C12C8.t5, mir-79, C12C8.6, C12C8.8,
anr-25, F16A11.12, C17E4.10, C17E4.17, F46A9.10, F46A9.1, F46A9.9, skr-1, tspo-1, irx-1, C36F7.10, gfi-2, K02A11.9, F26E4.2, F26E4.7, F26E4.17, gpx-1, K10C3.7, mom-4, lsl-1, mekk-3, sqv-5, T24D1.7, sys-1, F10G8.11,
nubp-1, Y106G6D.8, lid-1, mrpl-34, ced-12, rps-7, tag-353, F25D7.9, F25D7.11, F25D7.8, F25D7.6, blmp-1, Y106G6H.1, pab-1, rpl-30, ska-1, Y106G6H.16, mus-101, F59C6.16, clc-14, F25H2.4, F25H2.15, F25H2.12, C34B2.9, B0205.13,
B0205.8, B0205.12, kin-3, mrpl-9, B0205.16, H36N01.2, R13H8.3, bath-25, F49D11.t1, F49D11.t2, F49D11.12, F49D11.13, cdk-9, hxk-2, F32B4.t1, spe-9, C17D12.t2, dhhc-7, pcmd-1, vab-10, T02G6.t1, T02G6.12, dhhc-2, eif-2Bbeta, Y47H9C.8,
F58D5.12, ksr-2, Y47H10A.3, rrf-2, M01G12.9, abhd-11.2, nsph-1.2, F14B6.6, pars-2, asah-1, dlk-1, mir-794, uba-2, ciao-1, car-1, Y18D10A.22, acox-1.2, acox-1.3, gale-1, pals-2, pals-6, pals-14, F22G12.8, dock-11, F17B5.1,
T04D3.t3, T04D3.10, gcy-35, T04D3.5, T04D3.t2, wac-1.1, C01A2.6, C01A2.10, gpi-1, vps-28, rpl-31, linc-1, sac-2, ndx-4, Y37H9A.5, F47G4.10, F47G4.13, dnj-29, ndua-2, pry-1, rps-20, ekl-4, lev-11, bath-40, Y105E8B.6,
Y105E8B.15, ttm-5, Y54E5A.8, K05C4.7, rps-26, tmem-107, F39B2.14, gpr-158, sur-2, metl-17, F11C3.1, F21F12.2, ZK909.3, ZK909.6, cyn-5, zipt-1, psf-2, F31C3.6, rrn-3.1, mir-8186.1, mir-8186.2, C23H3.9, sftb-6, luc-7L3, C50D2.1,
F48A11.4, K01A2.5, far-7, K01A2.10, K01A2.15, C24H12.4, dnsn-1, T04B8.5, C08G5.7, acdh-9, F28A10.13, T07D3.5, T07D3.4, clec-44, clec-43, K02E7.6, pod-2, dlhd-1, lin-42, vig-1, 21ur-13751, aat-7, fbxa-161, srg-20, duxl-1,
btb-9, ceh-83, math-27, math-40, C52E2.3, math-10, math-17, linc-46, trpl-5, math-42, R52.11, gba-2, Y59C2A.3, F54A3.10, ZK1240.5, ZK1240.9, ZK1240.3, ZK1240.2, ZK1240.6, F43C11.7, F16G10.15, F30D4.1, fbxa-182, F42G2.9, F42G2.10,
mir-72, pqn-42, linc-8, F22E5.17, wdr-31, F29A7.4, nhr-119, Y110A2AL.t1, ZK355.2, lido-7, Y25C1A.t1, Y25C1A.t2, T10D4.6, ZC239.6, ZC239.13, C17F4.7, btb-17, btb-16, Y46D2A.1, C16C8.t1, C16C8.t2, C16C8.24, W10G11.19, W10G11.t1, W10G11.t2,
F19B10.13, F19B10.1, fbxa-24, K10G6.5, clc-22, mth-2, mth-1, nhr-109, K07E1.2, dbd-2, ipla-1, F35D11.4, hmg-11, clec-140, F10G7.5, F41C3.8, F41C3.2, lact-5, tbck-1, fbxb-88, gst-7, pgm-1, btbd-10, ZK546.18, T27F7.8,
T27F7.11, vps-24, F33G12.t1, ify-1, rpl-22, txt-9, mpk-2, C04G6.11, C04G6.12, F09C12.2, nas-29, F58A6.12, ampd-1, C34F11.10, C34F11.11, pho-1, linc-49, ZK622.4, ZK622.t1, ZK622.8, ZK622.1, rte-4, ZK622.6, linc-127, mrps-16,
F12A10.1, sahd-1, C17C3.3, C17C3.1, T25E4.t1, T25E4.3, lys-8, C17G10.12, C17G10.11, dhs-6, zyg-1, sam-4, F59E12.14, F59E12.17, C25H3.10, C18A3.12, C18A3.14, C18A3.10, ifb-2, F10C1.14, ifb-1, F10C1.15, K05F1.10, tbc-2, H41C03.3,
F55C12.19, tex-2, rfip-1, F59G1.13, F59G1.12, vps-35, cgt-3, 21ur-12205, F59G1.14, F28B12.1, rbbp-5, tpp-2, C30B5.2, rbmx-2, T24H7.9, tat-4, T24H7.6, phb-2, F13H8.2, F13H8.1, upb-1, sma-6, C32D5.16, C32D5.19, mir-60,
C32D5.15, C32D5.14, txt-18, C32D5.8, K10B2.4, T25D10.1, nhr-22, atg-16.2, dgk-5, plpp-1.2, rsp-5, snr-3, C56E6.2, 21ur-14585, F18C5.14, mpz-3, F18C5.t1, F18C5.13, linc-138, klf-3, F54H5.14, T19D12.2, H43E16.1, C18H9.6, dpy-2,
T14B4.13, tsp-10, T14B4.12, T14B4.3, F41G3.18, gldi-2, F31E8.4, F31E8.10, F31E8.21, C04A2.10, C04A2.12, C04A2.13, pmp-1, C44B7.17, C44B7.11, C44B7.t1, B0252.1, F22D3.7, F22D3.8, flcn-1, mir-8192, sup-39, mir-1831, 21ur-14704, C15F1.14,
C52E12.t1, lst-6, lst-5, cth-2, F10E7.5, C27H5.2, aqp-1, F32A5.8, C30G12.9, linc-107, cul-4, msra-1, rpb-4, mtch-1, D1022.4, aka-1, ubc-6, R10H1.1, ZK1290.5, ZK1290.22, ZK1290.13, ZK1290.14, cdc-42, R07G3.10, R07G3.16,
B0495.7, B0228.7, mthf-1, srlf-1, T05A6.15, T05A6.11, cki-2, cec-3, T09A5.15, lin-5, T01H3.7, ZK669.9, nrf-6, ubh-4, algn-6, ufd-2, gpcp-2, K02C4.5, ire-1, cdc-48.2, rpl-10L, ints-11, M110.3, dab-1, F35C11.2,
F35C11.4, C26D10.8, drd-1, efl-3, T13H5.1, F54C9.3, col-38, rpl-5, F54C9.15, F54C9.16, F54C9.17, F54C9.9, cpf-1, rpl-26, F28C6.11, sptf-2, eif-2Bepsilon, piga-1, hgap-2, prx-5, cup-16, K08F8.13, K08F8.8, K08F8.10, pah-1,
pho-13, rer-1, F46C5.9, T07D4.7, B0457.14, B0457.17, B0457.18, enol-1, T21B10.3, C18E9.5, C18E9.9, dep-1, F37B12.7, F37B12.8, T24B8.19, T24H10.4, W07A12.8, let-23, ZK1067.t1, ZK1067.10, gst-13, acs-7, eat-3, C06C3.4, C06C3.12,
C06C3.11, arrd-3, gss-1, chch-3, M176.15, T19H5.4, F35H8.t1, F35H8.10, ugt-58, gstk-1, ZK1320.3, ZK1320.9, mab-3, Y53C12B.7, cyp-13A5, cyp-13A6, cyp-13A8, algn-8, C05C10.2, pho-11, ufd-3, R53.10, R53.4, psf-1, R53.9,
R53.11, lec-2, bath-38, F52H3.11, lact-2, gsox-1, R05H5.3, nep-26, clpp-1, ZK970.t1, ZK970.t4, ZK970.11, vha-9, srlf-34, C07E3.15, clec-143, F59B10.9, mab-10, pro-1, mnk-1, R166.10, R166.11, C14A4.6, ccm-3, M28.8,
lact-3, rsp-7, snu-13, M28.13, cdl-1, M106.6, M106.3, mir-2216, tba-4, tceb-3, gskl-1, C09D8.15, sdhd-1, ilkp-1, C09H10.5, lsm-1, rps-9, K07C10.t1, K07C10.5, K07C10.2, K07C10.6, bigr-1, lir-3, F37H8.8, C47G2.14,
C47G2.4, C47G2.6, raga-1, B0491.t1, B0491.t2, B0491.11, nduf-11, C05D12.2, W02B12.1, aars-1, rga-1, cisd-1, hacl-1, B0334.19, B0334.17, B0334.20, pcs-1, F07A11.13, F07A11.14, F07A11.12, ZK20.10, ghi-1, rpn-12, rad-23, trr-1,
C47D12.2, kel-1, tars-1, ctsa-1.2, F44E5.13, dna-2, patr-1, F43G6.8, T27D12.8, T27D12.10, mir-45, ZK930.13, Y17G7A.4, arrd-8, Y17G7B.17, Y57A10A.14, pqn-87, rsr-2, Y57A10A.41, C44C11.t2, ras-1, daf-22, F49C5.t2, clec-8, ceh-100,
lips-15, vps-2, tiar-2, Y46G5A.20, acl-7, Y46G5A.36, bcmo-1, clec-64, clec-65, clec-66, dct-18, sup-6, F58G1.11, F58G1.12, Y38F1A.11, Y38F1A.12, hphd-1, F18A11.5, max-2, F42G4.5, F42G4.6, Y81G3A.1, gcn-2, rict-1, gfm-1,
moe-3, btf-1, Y48C3A.5, mir-2215, pqn-27, E01G4.3, mir-4929, E01G4.7, drr-1, nep-17, gst-20, phdh-1, fbxa-167, C31C9.6, C31C9.7, rpoa-1, kqt-3, C01B9.1, anr-12, F08G2.11, sre-48, Y39G8B.10, Y39G8B.13, F01D5.3, F01D5.8,
agl-1, pfs-2, kbp-3, nurf-1, K04B12.2, K04B12.8, vnut-1, cysl-2, K10H10.11, K10H10.14, F57C2.5, spat-1, F19H8.t1, F19H8.6, glna-1, Y53F4B.1, gst-28, H10E21.1, mrpl-40, F54C4.4, pals-24, unc-45, Y55B1AR.2, T19C3.4, orai-1,
C24A1.5, alh-11, rps-29, T24C4.10, sucl-2, fbxa-55, fbxa-59, fbxa-60, fbxa-54, fbxa-51, clc-25, Y34F4.7, clc-26, pnpt-1, chin-1, rab-18, kbp-4, F58B6.1, acsd-1, smr-1, Y119D3B.21, Y119D3B.23, pes-4, fbxa-61, fbxa-63,
fbxa-77, fbxa-76, fbxa-32, fbxa-31, fbxa-49, fbxa-35, fbxa-80, fbxa-19, fbxa-15, Y82E9BL.19, fbxa-26, fbxa-27, Y82E9BR.5, fbxa-138, pals-20, Y82E9BR.14, Y22D7AL.6, Y22D7AL.10, fbxa-74, pqn-41, B0524.6, frl-1, fbxa-12, fbxa-8, C39B5.2,
fbxa-48, fbxa-219, 21ur-11898, 21ur-10824, cic-1, W04B5.3, W04B5.5, 21ur-12499, klo-2, nhr-121, E02H9.3, E02H9.2, Y54F10AM.8, gpa-17, H19M22.4, Y71H2AM.t1, Y71H2AM.11, Y71H2AM.12, pho-9, 21ur-15373, Y71H2AM.3, trpl-1, linc-143, R148.3, Y53G8AL.4,
mir-4936, Y53G8AR.10, F45H7.t1, F45H7.11, F45H7.13, cri-3, rsu-1, C34C12.9, M01F1.4, mrpl-35, hmit-1.3, pitp-1, rilp-1, C32A3.5, C14B1.3, T24A11.6, T24A11.10, T24A11.11, T24A11.5, toh-1, C36A4.10, C36A4.14, cyp-25A2, tir-1, F37A8.7,
R10E9.3, T02C12.6, T02C12.7, rnr-2, ssp-28, dnj-16, H38K22.8, B0285.t1, B0285.16, ckb-1, mpc-1, R07E5.16, cku-80, R07E5.7, C28A5.7, C28A5.9, F56F3.t1, atf-7, C07G2.4, C07G2.5, ugt-62, M88.10, idhg-1, mab-21, dbd-10,
T23F11.8, T23F11.9, ppat-1, T04A8.17, nifk-1, F17C8.12, F17C8.13, B0393.13, B0393.15, B0393.9, clec-5, clec-6, rpb-8, cox-6A, cid-1, K10D2.10, srpr-2.1, prx-10, ZC395.5, ZC395.12, T15B12.1, F52C9.t1, F52C9.10, dhs-9, paqr-2,
W03A5.8, dlgr-1, disl-2, T24G10.2, F48E8.8, R02F2.1, F09F7.5, F09F7.6, hach-1, nmad-1, ced-6, C05D2.15, C05D2.16, C05D2.17, madf-11, C05D2.14, C05D2.8, bas-1, C05H8.3, C05H8.4, par-3, rps-12, ska-3, F54E7.10, pst-2,
arf-1, B0244.7, B0244.9, B0244.10, B0244.5, B0244.t1, B0244.t3, B0244.13, R12B2.12, W04D12.1, dnpp-1, C28H8.14, C28H8.2, tdo-2, ubq-1, F25B5.3, F25B5.6, nop-1, nono-1, F25B5.8, F25B5.9, dct-6, frm-2, T04C9.8, T04C9.11,
wht-1, rotr-1, wht-7, 21ur-11634, F42A10.t1, nfm-1, F42A10.9, F42A10.7, C23G10.2, F47D12.6, let-767, C05D11.13, T26A5.10, F23F12.13, F23F12.3, C09E7.4, R05H11.2, R05H11.4, lim-8, F28F5.6, F28F5.11, srv-1, sma-3, K04C2.3, K04C2.t3,
K04C2.10, K04C2.t1, K04C2.t2, K04C2.9, K04C2.11, inf-1, 21ur-13014, rpn-6.1, F57B9.1, rfl-1, F11H8.6, F11H8.t1, odd-1, B0280.19, B0280.20, viro-2, K04G7.1, syf-2, rpl-36, rps-14, F37C12.10, F37C12.21, rps-21, 21ur-10581, 21ur-7304

Transcription factor: fos-1 (Transcription factor fos-1)
